microRNA set: cartilage morphogenesis (GO:0060536)
Species: Rattus norvegicus
Database: miEAA, GO Annotations indirect mature

microRNAs (1):
- rno-miR-203a-3p
